microRNA set: Reep5
Species: Mus musculus
Database: miEAA, miRTarBase mature

microRNAs (6):
mmu-miR-1912-3p mmu-miR-324-3p mmu-miR-344d-3p mmu-miR-344e-3p mmu-miR-410-3p mmu-miR-9-5p
